# HCC1187 BREAST

Organism: Homo sapiens
Source: Enrichr library Cancer Cell Line Encyclopedia
Set type: genes highly expressed in a cancer cell line relative to other lines
Resource: https://portals.broadinstitute.org/ccle/home

Genes (152):
ABCA4 ACADL ACSBG1 ADAMTS5 ALKAL2 ALPK3 ANO8 BAHCC1 BARX2 BBOX1 BOC CAMK2B CCKBR CCL19 CCNB3 CD14 CD82 CHI3L2 CLEC7A CNOT12 COMP CSN3 CTAG2 CYP4X1 CYP4Z1
DAPK2 DCAF12L2 DEFB1 DUSP16 EBF3 EDN2 EGFLAM EGR2 ELF5 ELN EMID1 EMILIN2 EPHB6 ERP27 ETV7 FAM124A FAM184B FBLN5 FBLN7 FDCSP FIBIN FIGN FOXI1 FOXP4 FREM3
FTHL17 GABRP GAS1 GGTA1P GJA5 GLDN GUCY1A1 HEPACAM HSF2BP ICOSLG IL11RA INSL6 IRS4 IRX5 ISM1 KLHDC7B KLK5 KLK7 KLK8 KRTAP11-1 LBP LHFPL3 LIPG LOC100505547 LOC100506895
LOC100507603 LOC100507642 LOC401317 LOC643733 LRP3 LRRC4C LRRC55 LY6S-AS1 LZTS3 MAGEB4 MESP2 METTL21C MEX3A MGP MLLT1 MMP12 MORN3 MUCL1 MYOZ1 NFIX NKAIN1 NPR3 ODAM OPRPN PCDHA9
PCGF3 PLEKHA4 PLXDC2 PLXNA2 POM121L9P POU2F3 PRUNE1 RARRES1 RASL11B RASSF9 RERG RFPL1S RSPO1 SCNN1B SCNN1G SCUBE2 SEMA5B SFRP2 SLC24A3 SMO SMTNL1 SORCS2 SOX11 SPNS2 SS18
STAC2 STEAP4 SULT1B1 SULT1E1 SUSD4 SYT12 TAF7L TBX18 TDH TLR2 TLR6 TLR7 TMEM212 TMEM31 TMEM79 TMPRSS2 TRIL TSPAN18 USP54 VANGL2 VCAM1 VPS72 WNK2 ZNF442 ZNF560
ZNF713 ZNF750
